# lysosome

Organism: Homo sapiens
Source: Harmonizome dataset GO Cellular Component Annotations 2015
Set type: cellular component

A small lytic vacuole that has cell cycle-independent morphology and is found in most animal cells and that contains a variety of hydrolases, most of which have their maximal activities in the pH range 5-6. The contained enzymes display latency if properly isolated. About 40 different lysosomal hydrolases are known and lysosomes have a great variety of morphologies and functions. (Gene Ontology, GO_0005764)

Genes (232):
ABCA2, ABCA5, ABCB9, ACE, ACP2, ACP5, ADA, ADAM8, ADORA3, ADRB2, AGA, AKR1B10, ANK3, ANKRD27, ANXA1, ANXA11, AP3M1, AP5M1, AP5S1, APOE, AQP2, ARSA, ARSB, ARSD, ARSG,
ASS1, ATP13A2, AZU1, BCL10, BTK, C9orf72, CALCRL, CAT, CD164, CD34, CHGA, CHID1, CHIT1, CHMP2B, CLN3, CLN5, CPLX2, CPQ, CRHBP, CTBS, CTNS, CTSA, CTSB, CTSC, CTSD,
CTSF, CTSH, CTSL, CTSO, CTSS, CTSZ, CXCR2, CXCR4, DNASE2, DNASE2B, DOC2A, DPP7, DRAM1, DRAM2, ELAPOR1, EPDR1, FGFR3, FNBP1, FUCA1, FUCA2, FYCO1, GAA, GABARAP, GALC, GGH,
GIMAP5, GJA1, GLA, GLMP, GOT1, HAP1, HCK, HLA-DOB, HLA-DRA, HPS1, HPS4, HPSE, HRG, HYAL1, HYAL2, HYAL3, IFI30, IL4I1, ITM2C, KCNE1, KCNE2, KCNQ1, KIT, LAMP1, LAMP2,
LAMTOR1, LAMTOR4, LAMTOR5, LAPTM5, LAT, LAT2, LDLR, LGMN, LIPA, LRBA, LRP2, LRRK2, LYN, MAN2B1, MANBA, MARCHF1, MARCHF3, MARCHF8, MILR1, MLC1, MPO, MRGPRX2, MTOR, MYO5A, NAAA,
NAGA, NAGLU, NAPSA, NBR1, NCF1, NCF2, NCF4, NEU1, NEU4, NPC1, NPC2, NPPA, OLFM4, PAX2, PCSK9, PCYOX1, PEBP4, PIK3CD, PIK3CG, PLA2G15, PLA2G3, PLBD1, PLEKHF1, PON2, PPT1,
PPT2, PRCP, PRDX6, PRF1, PRSS16, PSAPL1, RAB12, RAB14, RAB27A, RAB7A, RAB7B, RAB9A, RAB9B, RAMP2, RAMP3, RASGRP1, RFFL, RILP, RNASE2, RNASET2, RNF152, RNF19B, RPTOR, RRAGA, RRAGB,
RRAGC, RRAGD, RUBCN, S100A13, SFTPB, SFTPD, SIAE, SLC11A1, SLC38A9, SMPD1, SNAP23, SNCA, SNX16, SPACA3, SQSTM1, SRC, SRGN, STS, STX3, STX7, STXBP2, SYT7, TIAL1, TLR7, TLR9,
TMEM150A, TMEM150B, TMEM150C, TMEM192, TMEM59, TMEM9, TMEM97, TNFAIP3, TOM1L1, TPP1, TRIP10, TYR, UNC13D, UNC93B1, USE1, USP13, USP4, USP5, USP6, UVRAG, VAMP4, VMA21, VMA22, VPS11, VPS16,
VPS18, VPS33B, VPS36, VPS4B, WDR48, YWHAZ, ZNRF1

Link: http://amigo.geneontology.org/amigo/term/GO:0005764
